retinitis pigmentosa 88
Rattus norvegicus, Rat Genome Database disease ontology annotations

A retinitis pigmentosa characterized by night blindness and constriction of peripheral visual fields, with mildly reduced visual acuity that has material basis in homozygous or compound heterozygous mutation in the RP1L1 gene on chromosome 8p23.1.

Identifier: DOID:0112145
Synonyms: RP88
Parent terms: is a autosomal recessive disease; is a retinitis pigmentosa
Evidence codes: ISO sequence orthology

Genes annotated directly (1):
- Rp1l1 (RP1 like 1): ISO from OMIM; ISO from ClinVar PMID:20826268
